positive regulation of lysosome organization
Sus scrofa, Gene Ontology annotations

Any process that activates or increases the frequency, rate or extent of lysosome organization.

Identifier: GO:1905673
Synonyms: positive regulation of lysosome organisation; up regulation of lysosome organisation; up regulation of lysosome organization; up-regulation of lysosome organisation; up-regulation of lysosome organization; upregulation of lysosome organisation
Parent terms: is a positive regulation of vacuole organization; is a regulation of lysosome organization
Regulates: positively regulates lysosome organization
Aspect: biological process
Evidence codes: IEA electronic annotation; ISS sequence or structural similarity

Genes annotated directly (2):
- STING1 (stimulator of interferon response cGAMP interactor 1): involved in, ISS; IEA
- PPP3CB (protein phosphatase 3 catalytic subunit beta): involved in, IEA
